Organism: Homo sapiens
Source: miEAA, miRTarBase mature

microRNAs (6):
hsa-miR-1-3p hsa-miR-1226-3p hsa-miR-1303 hsa-miR-20a-5p hsa-miR-421 hsa-miR-877-3p

microRNA set: P3H4
